# PMC6381130-41598 2019 38691 MOESM2 ESM.xlsx-CFT073 Vs Unstimulated Down-Downregulated

Organism: Homo sapiens
Source: Enrichr library Rummagene signatures
Set type: gene sets mined from supplementary tables of open-access papers
Resource: https://rummagene.com/

Labelled down (382):
ADAMTS1, ADAT2, ADNP, ADORA2B, ADRA2A, AGAP3, AGPAT5, AHDC1, AKAP1, ALS2, ANKMY1, ANKRD34A, ANKRD50, ANKZF1, ANP32A, ANP32CP, APC, APC2, ARHGAP18, ARHGEF10, ARID3A, ARL4A, ARRDC4, ASTN2, ATL1,
ATOSA, ATP8B1, AUNIP, BAG2, BAIAP2, BICRAL, BRWD1, CACFD1, CAMK2G, CAMKK1, CAPRIN2, CARD10, CBX8, CC2D2A, CCDC110, CCDC8, CCDC85C, CCDC89, CCDC9B, CCNE1, CCNG2, CDCA7L, CDH10, CDKN1A, CEBPA,
CEP250, CEP68, CEP85, CNIH3, CNNM3, COA7, CPEB1, CSRNP3, CTH, CXCL12, CXXC5, CYP2R1, CYSRT1, DAGLB, DBNDD2, DCAF4, DCAF4L1, DCAF4L2, DCLRE1A, DCUN1D2, DDIT3, DEDD2, DENND2C, DIDO1, DISP1,
DISP2, DKK1, DNAJB4, DPF3, DSCC1, DSTYK, E2F7, EEF2KMT, EEPD1, EGFL8, EGR1, EGR3, EID2B, ELOVL4, EMX2, EPHB3, EPHB4, EPOR, ERF, ERMN, ERRFI1, ETV1, FAM131A, FAM216A, FAM217B,
FAM43A, FAM78A, FAM86B1, FAM86B2, FANCE, FAXDC2, FBXL22, FBXO10, FBXO25, FHL2, FHOD1, FIGN, FIGNL2, FILIP1, FLYWCH1, FMN2, FOXL2, FRAT1, GARRE1, GAS1, GDF15, GDF6, GIT2, GLIS1, GNAI1,
GPATCH11, GPCPD1, GPER1, GPSM2, GPT2, GREM2, GZF1, H1-0, H1-1, HCN3, HEMK2, HIC2, HMGB2, HOXA10, HOXA11, HOXA13, HS6ST1, IER5L, IGF1R, IL6R, INAFM2, ING5, INKA2, INSYN2A, IRAK1BP1,
IRX1, IRX3, JADE1, JRKL, KANSL2, KATNAL1, KBTBD3, KCNE3, KCNJ2, KIF18A, KIT, KLHDC8B, KLHL24, KLHL3, KMT5B, KMT5C, LCA5, LDB1, LIN54, LIN7B, LIPE, LIPT2, LMTK1, LNX2, LRFN4,
LRRC20, LRRC73, LURAP1, LURAP1L, MACF1, MAMSTR, MAP3K4, MAP6D1, MAPDA, MAST3, MAST4, MAT2A, MBLAC2, MEF2D, MESP1, METTL21A, MEX3B, MFAP3L, MIEF2, MKNK2, MLPH, MMAB, MOAP1, MORN4, MPP2,
MRGPRX2, MRGPRX3, MRTFB, MTCL1, NAP1L3, NAV1, NR2F6, NUDT18, NUDT6, NUMA1, NUMBL, ODAD3, OR52A5, ORAI3, OSGEPL1, OSR1, OXCT2, PAGR1, PANK1, PAQR7, PARP16, PCDH18, PDE7B, PDXP, PELI2,
PELI3, PER2, PFKFB2, PGAP4, PHLDA3, PHOSPHO2, PIK3C2B, PIK3IP1, PLCB2, PLCXD1, PLD6, PLEKHH3, PLIN2, PNMA8B, PODXL, POFUT3, PPAT, PPFIA4, PPT2, PRELID3A, PRIM1, PRMT9, PRPH2, PRPSAP2, PRRT1,
PTCH1, PTGR3, PTPRB, PXYLP1, RAB3A, RAB40C, RAB7B, RAD54B, RAI1, RALGDS, RAPGEF6, RARA, RBM12B, RCOR2, RCOR3, RDH13, RFX2, RFXAP, RGCC, RGS9BP, RHOBTB1, RHOBTB2, RIMBP3, RIMBP3B, RIMBP3C,
RIN1, RNF112, RNF125, RTN4RL1, RUNX1T1, S1PR1, SAC3D1, SALL2, SAMD13, SCAI, SCN8A, SEC16B, SERAC1, SESN2, SETBP1, SH3RF1, SHPRH, SHROOM3, SIPA1L2, SIRT4, SIX4, SLC14A1, SLC20A1, SLC22A15, SLC25A19,
SLC25A42, SLC40A1, SLC46A1, SLC52A1, SLC52A2, SLF2, SMC4, SPAAR, SPDL1, SPEG, SS18L1, SSTR1, SSX2IP, STAM, STK38L, STON1, STON1-GTF2A1L, STPG1, STX1A, SWAP70, SWSAP1, SYBU, SYDE2, TACC2, TADA1,
TAMALIN, TBC1D2, TBX15, TEDC1, TET1, TEX36, THBD, TIGD2, TLE1, TMC7, TMEM121, TMEM131L, TMEM200A, TMEM200B, TNS2, TOX, TOX2, TP53INP1, TRAF4, TRAM2, TRIB3, TRIM45, TRIM62, TRIM65, TSC22D2,
TSC22D3, TSHZ1, UAP1L1, UBTF, ULBP1, ULBP2, ULBP3, USP35, UTP25, VMAC, VPS37D, WDCP, WEE1, ZBED3, ZBTB21, ZC3H12D, ZFP62, ZFP69, ZFTA, ZFYVE28, ZMIZ1, ZMYM2, ZNF248, ZNF287, ZNF395,
ZNF48, ZNF518A, ZNF521, ZNF667, ZNF709, ZNF786, ZNF880

Study: PMC6381130
